GO term: GDP-Man:Man(3)GlcNAc(2)-PP-Dol alpha-1,2-mannosyltransferase activity
Species: Mus musculus
Database: Gene Ontology annotations
Description: Catalysis of the reaction: an alpha-D-Man-(1->3)-[alpha-D-Man-(1->6)]-beta-D-Man-(1->4)-beta-D-GlcNAc-(1->4)-alpha-D-GlcNAc-diphospho-di-trans,poly-cis-dolichol + 2 GDP-alpha-D-mannose = an alpha-D-Man-(1->2)-alpha-D-Man-(1->2)-alpha-D-Man-(1->3)-[alpha-D-Man-(1->6)]-beta-D-Man-(1->4)-beta-D-GlcNAc-(1->4)-alpha-D-GlcNAc-diphospho-di-trans,poly-cis-dolichol + 2 GDP + 2 H+.
Identifier: GO:0004377
Parent terms: is a alpha-1,2-mannosyltransferase activity; is a GlcNAc(2)-PP-Dol mannosyltransferase activity
Aspect: molecular function
Evidence codes: IBA biological aspect of ancestor; IEA electronic annotation; ISO sequence orthology; ISS sequence or structural similarity

Genes annotated directly (1):
- Alg11 (ALG11 alpha-1,2-mannosyltransferase): enables, IEA; ISS; IBA; ISO
